very-long-chain fatty acyl-CoA oxidase activity
Rattus norvegicus, Gene Ontology annotations

Catalysis of the reaction: a very-long-chain 2,3-saturated fatty acyl-CoA + O2 = a very-long-chain (2E)-enoyl-CoA + H2O2.

Identifier: GO:0044535
Synonyms: very long chain fatty-acyl-CoA oxidase activity; very-long-chain acyl-CoA oxidase activity; VLC fatty-acyl-CoA oxidase activity
Parent terms: is a acyl-CoA oxidase activity
Aspect: molecular function
Evidence codes: IEA electronic annotation

Genes annotated directly (2):
- Acox1 (acyl-CoA oxidase 1): enables, IEA
- Acox3 (acyl-CoA oxidase 3, pristanoyl): enables, IEA
